microRNA set: vitamin D 25-hydroxylase activity (GO:0070643)
Species: Rattus norvegicus
Database: miEAA, GO Annotations indirect mature

microRNAs (1):
- rno-miR-125b-5p
